Phenotype: abnormal visceral yolk sac endoderm morphology
Species: Mus musculus
Database: Mouse Genome Informatics, Mammalian Phenotype annotations of single-gene genotypes
Description: any structural anomaly of the portion of the visceral yolk sac consisting of endoderm-derived cells that is responsible for absorption of nutrients
Identifier: MP:0020515
Parent terms: is a abnormal visceral yolk sac morphology

Genes whose perturbation gives this phenotype (11):
- Tbx3 (T-box 3): Tbx3<tm1Pa>/Tbx3<tm1Pa> PMID:12668638
- Mttp (microsomal triglyceride transfer protein): Mttp<tm1Sgy>/Mttp<tm1Sgy> PMID:9671739; Mttp<tm1Sgy>/Mttp<+> PMID:9671739
- Arl8b (ADP-ribosylation factor-like 8B): Arl8b<Gt(AK0793)Wtsi>/Arl8b<Gt(AK0793)Wtsi> PMID:28827407
- Enpp2 (ectonucleotide pyrophosphatase/phosphodiesterase 2): Enpp2<tm1Mmas>/Enpp2<tm1Mmas> PMID:19808661
- Otx2 (orthodenticle homeobox 2): Otx2<tm1Sla>/Otx2<tm1Sla> PMID:8565836
- Apob (apolipoprotein B): Apob<tm3Sgy>/Apob<+> PMID:9026532; Apob<tm3Sgy>/Apob<tm3Sgy> PMID:9026532
- Fgfr1 (fibroblast growth factor receptor 1): Fgfr1<tm1Jrt>/Fgfr1<tm1Jrt> PMID:8001822
- Pagr1a (PAXIP1 associated glutamate rich protein 1A): Pagr1a<tm1Kaig>/Pagr1a<tm1Kaig> PMID:24633704
- Dnmt3l (DNA methyltransferase 3-like): Dnmt3l<tm1Bes>/Dnmt3l<tm1Bes> PMID:11719692
- Fosl1 (fos-like antigen 1): Fosl1<tm1Wag>/Fosl1<tm1Wag> PMID:11044407
- Prdm15 (PR domain containing 15): Prdm15<tm1a(EUCOMM)Wtsi>/Prdm15<tm1a(EUCOMM)Wtsi> PMID:31950080
